Organism: Caenorhabditis elegans
Source: GTRD 18.06
Method: at least one ChIP-seq meta-cluster of the factor in the promoter, -1000 to +100 bp from the transcription start site

Bound genes (313):
C28G1.2, C14F11.29, C02B4.3, B0523.6, F15B9.14, C14B9.t1, Y69A2AR.41, Y69A2AR.t2, T03F7.8, rocf-1, F42D1.t1, Y71A12C.2, K10H10.14, Y7A9D.64, M01E5.t1, T21B4.18, Y75B12B.12, ZK899.10, M02F4.t2, T23F1.8, K05F1.6, C51F7.3, Y39B6A.t9, sri-5, C02F12.t1,
C53C7.t1, F08G5.t3, F28F8.t3, M02F4.t1, C28G1.9, Y37E11C.3, F56F3.t1, nhr-255, F49D11.t1, C16B8.t2, F49D11.13, K02A4.4, ZC412.t1, C18A11.t1, F22B7.t3, F12F6.17, M01E5.8, K02C4.2, C17D12.t1, Y39B6A.70, ZK678.11, ZK154.t4, H06A10.3, C46C2.8, M57.t1,
F15G9.8, Y65A5A.t2, ZC449.t1, ZK816.3, F22G12.t1, C40H5.t1, Y49E10.t1, F32B4.t1, C52E12.t1, C18A11.13, F47E1.t1, F22F1.9, F57F5.7, C02B4.8, ZK563.8, F32E10.10, F15G9.t1, T06C12.16, F28H6.7, flp-23, Y23H5B.7, C28G1.8, W09G10.t1, K07A1.t1, timm-23,
ZK507.t1, R11.t1, dhs-8, ZK994.7, C38C6.9, srpr-1.1, W03G11.t1, Y7A9D.t1, F35H8.t1, C27H5.9, ZK994.t2, F26E4.16, T27A3.9, F38G1.t2, tim-1, R144.16, K11H3.11, sec-15, F10C1.16, T21B4.19, C42D8.14, F30H5.4, C04G6.12, C41C4.15, H06A10.t1,
T21B4.t1, K02A4.9, Y7A9D.65, F22F1.6, K02C4.8, F17H10.t1, Y116F11A.8, R02E12.t1, F55A11.13, ZK265.10, Y43F8C.22, Y7A9D.62, C41C4.9, W03C9.9, Y22D7AL.10, C04A11.t1, 21ur-11359, ZK816.8, C24H11.t1, F55A11.11, C14F11.14, F28H6.t1, C18H7.16, F41D9.t3, Y53H1A.2,
sre-23, ZC412.5, C42D8.t1, col-72, C14B9.13, F08G5.18, ZC455.14, ZK899.9, F08G5.21, Y7A9D.63, T19B4.8, R01H5.t1, spe-8, col-185, cox-5A, T28B4.14, cox-5B, T23F1.t2, C28G1.t1, F57F5.t1, sls-2.8, F10C1.t1, T06H11.18, ZC412.t2, F28F8.12,
T06H11.t2, C53C7.t2, ZK1321.4, T28B4.t1, F28H6.9, F22B7.t5, F59C12.4, ZK563.t1, C02B4.t1, Y53F4B.47, F41A4.t1, Y116F11A.t1, rpr-1, D2024.16, F41A4.3, twk-5, srpr-2.2, C17D12.t2, T04D3.t4, F26E4.14, E03E2.t1, F17H10.8, F15G9.t2, C14F11.16, 21ur-5229,
Y39G10AR.24, Y23H5B.10, H09I01.2, ZK678.t1, C38C6.t1, Y49E10.32, R11.t2, F29C4.t1, chst-1, T10B9.11, W01D2.9, C05G6.t1, Y75B12B.11, mir-51, T27A3.12, Y54G2A.45, F54D8.7, Y39A1A.t1, Y39G10AR.26, D1046.t1, C24H11.2, Y104H12A.t1, mrps-28, pqn-71, F15B9.t1,
C02D4.t1, C02D4.10, aqp-9, C27H6.5, D1046.11, Y54G2A.70, T28D6.10, C33G3.12, K07C10.t1, F36H1.17, W02G9.7, F58D5.t1, C02D4.8, H09I01.4, C14B9.t2, cpr-9, his-60, ZC455.t1, 21ur-5640, K08E7.12, hsp-60, Y119D3B.24, K07C10.5, B0350.t1, C40H5.13,
T22B2.9, ZK643.9, sls-2.9, R11.t3, Y71F9AM.7, F49D11.t2, F55A11.10, F35H8.10, 21ur-13979, Y71D11A.7, ZK816.9, C24H11.13, W01C9.6, M106.6, C01C4.5, F12F6.11, Y65A5A.25, K11H3.9, ZK822.t1, ZC449.10, ajm-1, C10C6.8, 21ur-356, T03F7.14, W01D2.3,
F47E1.13, C02B4.t2, Y54G2A.t3, Y116F11A.9, T28D6.13, F08G5.t2, rsr-1, T28D6.15, T22F7.t1, ZK154.t3, C16B8.t3, Y39A1A.29, D1046.6, T23F1.t1, C14F11.26, Y65A5A.t1, C33G3.t2, linc-44, F29C4.12, C14F11.31, C14B9.14, prel-3, sup-5, K08E7.t1, C17D12.15,
Y75B8A.23, B0350.73, F38E11.14, C14F11.t1, R01H5.2, F56C3.t1, C51F7.4, ZK899.t1, F22B7.15, cox-6A, Y119D3B.t1, T23F1.9, T13C5.6, B0334.12, T06H11.17, F22F1.t6, cogc-3, T02E1.9, K07A1.19, T10B9.12, K02A4.t2, ZC412.12, K11H3.t2, hrpr-1, C30E1.t1,
spe-9, cmtr-1, gcy-33, Y75B8A.49, C41C4.11, Y43D4A.t2, K08E7.11, wrt-3, W02H3.t1, W02G9.t2, K10H10.11, T19B4.9, C18A11.t2

Factor: npp-13 (Nuclear pore protein)
